Organism: Drosophila melanogaster
Source: Gene Ontology annotations
Aspect: molecular function
Evidence codes: IBA biological aspect of ancestor; IDA direct assay; IMP mutant phenotype; IPI physical interaction; TAS traceable author statement

Genes annotated directly (6):
- ths (thisbe): enables, TAS PMID:15475116
- pyr (pyramus): enables, TAS PMID:15475116
- vap (vacuolar peduncle): enables, IDA (has input htl; has input btl) PMID:15030317
- bnl (branchless): enables, TAS PMID:15475116; IMP (has input btl; part of fibroblast growth factor receptor signaling pathway; part of branching involved in open tracheal system development) PMID:8978613; IBA
- stumps (stumps): enables, IPI with htl PMID:14993266; IPI with htl, btl PMID:15082772; IPI with htl PMID:20154139; IBA
- CG13398 (uncharacterized protein): enables, IBA

GO term: fibroblast growth factor receptor binding
Binding to a fibroblast growth factor receptor (FGFR).
Identifier: GO:0005104
Synonyms: FGF receptor binding; FGFR binding
Parent terms: is a growth factor receptor binding
